UDP-galactose transmembrane transport
Schizosaccharomyces pombe, Gene Ontology annotations

The process in which UDP-galactose is transported across a membrane.

Identifier: GO:0072334
Synonyms: UDP-galactose membrane transport
Parent terms: is a pyrimidine nucleotide-sugar transmembrane transport
Child terms with annotated genes: UDP-galactose transmembrane import into Golgi lumen (2)
Aspect: biological process
Evidence codes: IBA biological aspect of ancestor; IDA direct assay; IGI genetic interaction

Genes annotated directly (2):
- gms1 (Golgi UDP-galactose transmembrane transporter Gms1): involved in, IGI with UniProtKB:P78381 PMID:10371208; IDA PMID:9125114
- hut1 (UDP-galactose transporter HUT1): involved in, IGI with SGD:S000006165 PMID:11284010; IBA

Further genes annotated to more specific terms (1):
- gms2 (NST UDP-galactose transporter)
